# PMC2992472__F4

Organism: Homo sapiens
Source: Harmonizome dataset PFOCR Pathway Figure Associations 2023
Set type: pathway

The regulatory network of apoptosis in BCL11B and its related genes (Pathway Figure Optical Character Recognition, )

Genes (7):
SPP1 CREBBP TNFSF10 BCL2L1 BCL11B BAX FADD

Study: PMC2992472
Link: https://pfocr.wikipathways.org/figures/PMC2992472__F4.html
